Organism: Macaca mulatta
Source: Gene Ontology annotations
Aspect: cellular component
Evidence codes: IBA biological aspect of ancestor; IEA electronic annotation

Genes annotated directly (5):
- ROMO1 (reactive oxygen species modulator 1): part of, IBA
- SLC11A1 (solute carrier family 11 member 1): part of, IEA
- TIMM17A: part of, IEA; IBA
- TIMM17B: part of, IEA; IBA
- TIMM44: part of, IEA

Genes annotated directly: part of, IBA; IEA (4):
- F7HB91
- TIMM50
- TIMM21
- TIMM23

Further genes annotated to more specific terms (5):
- CORO7 (coronin 7)
- DNAJC15 (DnaJ heat shock protein family (Hsp40) member C15)
- DNAJC19 (DnaJ heat shock protein family (Hsp40) member C19)
- GRPEL1 (GrpE like 1, mitochondrial)
- GRPEL2 (GrpE like 2, mitochondrial)

GO term: TIM23 mitochondrial import inner membrane translocase complex
The protein transport machinery of the mitochondrial inner membrane that typically transports proteins that possess a matrix-targeting N-terminal presequence. The TIM23 complex contains three essential Tim proteins: Tim17 and Tim23 are thought to build a preprotein translocation channel while Tim44 interacts transiently with the matrix heat-shock protein Hsp70 to form an ATP-driven import motor.
Identifier: GO:0005744
Synonyms: mitochondrial inner membrane pre-sequence translocase complex; mitochondrial inner membrane presequence translocase complex; Tim23 complex
Parent terms: is a inner mitochondrial membrane protein complex
Child terms with annotated genes: PAM complex, Tim23 associated import motor (6)
